# bicellular tight junction (GO:0005923)

Organism: Homo sapiens
Source: miEAA, GO Annotations indirect mature

microRNAs (1107):
hsa-miR-6772-3p, hsa-miR-4761-5p, hsa-miR-548j-3p, hsa-miR-218-2-3p, hsa-miR-3665, hsa-miR-136-5p, hsa-miR-329-3p, hsa-miR-3941, hsa-miR-369-3p, hsa-miR-550b-2-5p, hsa-miR-6881-3p, hsa-miR-6516-5p, hsa-miR-3677-5p, hsa-miR-6833-5p, hsa-miR-323a-5p, hsa-miR-6133, hsa-miR-302b-5p, hsa-miR-4524a-5p, hsa-miR-4789-3p, hsa-miR-4436b-3p, hsa-miR-4685-3p, hsa-miR-4522, hsa-miR-6739-5p, hsa-miR-30c-5p, hsa-miR-548d-5p,
hsa-miR-6083, hsa-miR-302f, hsa-miR-339-5p, hsa-miR-5001-5p, hsa-miR-371b-5p, hsa-miR-5186, hsa-miR-4663, hsa-miR-34a-5p, hsa-miR-4420, hsa-miR-6715b-3p, hsa-miR-4309, hsa-miR-4676-3p, hsa-miR-4524b-5p, hsa-miR-511-3p, hsa-miR-6855-5p, hsa-miR-4701-3p, hsa-miR-6748-5p, hsa-miR-6808-5p, hsa-miR-3688-5p, hsa-miR-6822-3p, hsa-miR-548ar-5p, hsa-miR-6783-3p, hsa-miR-5590-3p, hsa-miR-296-3p, hsa-miR-6876-5p,
hsa-miR-4735-3p, hsa-miR-7110-5p, hsa-miR-4294, hsa-miR-296-5p, hsa-miR-4269, hsa-miR-3620-5p, hsa-miR-3149, hsa-miR-1303, hsa-miR-4448, hsa-miR-6515-3p, hsa-miR-6847-5p, hsa-miR-96-5p, hsa-miR-1281, hsa-miR-4503, hsa-miR-4723-5p, hsa-miR-4742-5p, hsa-miR-326, hsa-miR-3130-3p, hsa-miR-4520-5p, hsa-miR-3194-3p, hsa-miR-484, hsa-miR-615-3p, hsa-miR-6793-3p, hsa-miR-664a-3p, hsa-miR-524-5p,
hsa-miR-429, hsa-miR-3121-3p, hsa-miR-212-5p, hsa-miR-3620-3p, hsa-miR-4463, hsa-miR-30d-5p, hsa-miR-6769b-3p, hsa-miR-3129-3p, hsa-miR-5692c, hsa-miR-3148, hsa-miR-508-5p, hsa-miR-888-3p, hsa-miR-548ay-5p, hsa-miR-5700, hsa-miR-4482-5p, hsa-miR-3910, hsa-miR-7106-5p, hsa-miR-4642, hsa-miR-214-5p, hsa-miR-6797-3p, hsa-miR-4286, hsa-miR-5585-5p, hsa-miR-1321, hsa-miR-3689d, hsa-miR-449a,
hsa-miR-3667-3p, hsa-miR-4270, hsa-miR-3173-3p, hsa-miR-139-3p, hsa-miR-130b-5p, hsa-miR-449c-5p, hsa-miR-3689a-3p, hsa-miR-4722-5p, hsa-miR-32-5p, hsa-miR-98-5p, hsa-miR-6851-5p, hsa-miR-302a-3p, hsa-miR-6729-3p, hsa-miR-4328, hsa-miR-4476, hsa-miR-892c-3p, hsa-miR-584-5p, hsa-miR-6752-5p, hsa-miR-550a-3-5p, hsa-miR-1266-3p, hsa-miR-4712-3p, hsa-miR-330-5p, hsa-miR-4295, hsa-miR-103a-3p, hsa-miR-506-5p,
hsa-miR-802, hsa-miR-3973, hsa-miR-30b-5p, hsa-miR-4691-5p, hsa-miR-107, hsa-miR-548bb-5p, hsa-miR-6807-5p, hsa-miR-375-3p, hsa-miR-6778-3p, hsa-miR-6840-3p, hsa-miR-34b-5p, hsa-miR-4477b, hsa-miR-3940-3p, hsa-miR-3144-5p, hsa-miR-920, hsa-miR-25-3p, hsa-miR-4263, hsa-miR-4741, hsa-miR-7157-5p, hsa-miR-8066, hsa-miR-7113-3p, hsa-miR-203a-3p, hsa-miR-580-3p, hsa-miR-224-3p, hsa-miR-4645-3p,
hsa-miR-548f-3p, hsa-miR-3193, hsa-miR-6889-3p, hsa-miR-3124-3p, hsa-miR-26b-5p, hsa-miR-5093, hsa-miR-7843-5p, hsa-let-7c-3p, hsa-miR-3160-5p, hsa-miR-15b-5p, hsa-miR-221-3p, hsa-miR-7847-3p, hsa-miR-6817-3p, hsa-miR-8082, hsa-miR-596, hsa-miR-1470, hsa-miR-4456, hsa-miR-216a-3p, hsa-miR-411-3p, hsa-miR-1179, hsa-miR-542-3p, hsa-miR-603, hsa-miR-545-3p, hsa-miR-6792-3p, hsa-miR-499b-3p,
hsa-miR-518e-5p, hsa-miR-212-3p, hsa-miR-141-3p, hsa-miR-186-3p, hsa-miR-377-5p, hsa-miR-3690, hsa-miR-630, hsa-miR-877-5p, hsa-miR-6890-5p, hsa-miR-3613-5p, hsa-miR-324-3p, hsa-miR-6502-5p, hsa-miR-1306-5p, hsa-miR-548ah-3p, hsa-miR-595, hsa-miR-6757-3p, hsa-miR-598-5p, hsa-miR-329-5p, hsa-miR-4477a, hsa-miR-1294, hsa-miR-3672, hsa-miR-4282, hsa-miR-1245a, hsa-miR-4637, hsa-miR-3680-5p,
hsa-miR-744-5p, hsa-miR-7856-5p, hsa-miR-197-3p, hsa-miR-6134, hsa-miR-1207-3p, hsa-miR-4686, hsa-miR-4537, hsa-miR-4768-3p, hsa-miR-4635, hsa-miR-4744, hsa-miR-452-3p, hsa-miR-4668-5p, hsa-miR-155-3p, hsa-miR-4300, hsa-miR-149-3p, hsa-miR-519b-3p, hsa-miR-599, hsa-miR-6513-5p, hsa-miR-4319, hsa-miR-6764-5p, hsa-miR-3153, hsa-miR-4756-3p, hsa-miR-223-5p, hsa-miR-184, hsa-miR-411-5p,
hsa-miR-8055, hsa-miR-6506-5p, hsa-miR-4287, hsa-miR-27a-3p, hsa-miR-202-3p, hsa-miR-5001-3p, hsa-miR-6833-3p, hsa-miR-330-3p, hsa-miR-6736-5p, hsa-miR-5100, hsa-miR-6854-5p, hsa-miR-590-3p, hsa-miR-3688-3p, hsa-miR-7161-5p, hsa-miR-5197-5p, hsa-miR-29b-2-5p, hsa-miR-146a-5p, hsa-miR-145-5p, hsa-miR-4529-5p, hsa-miR-338-5p, hsa-miR-7110-3p, hsa-miR-676-5p, hsa-miR-1298-5p, hsa-miR-548ap-5p, hsa-miR-3198,
hsa-miR-130a-3p, hsa-miR-4725-3p, hsa-miR-548g-3p, hsa-miR-574-3p, hsa-miR-767-3p, hsa-miR-4458, hsa-miR-302c-3p, hsa-miR-8065, hsa-miR-4500, hsa-miR-6511b-5p, hsa-miR-665, hsa-miR-372-3p, hsa-miR-618, hsa-miR-7111-3p, hsa-miR-4710, hsa-miR-6086, hsa-miR-381-3p, hsa-miR-6838-3p, hsa-let-7a-5p, hsa-miR-6883-5p, hsa-miR-1324, hsa-miR-4457, hsa-miR-766-3p, hsa-miR-6888-3p, hsa-miR-3192-3p,
hsa-miR-6814-5p, hsa-miR-4668-3p, hsa-miR-4735-5p, hsa-miR-7113-5p, hsa-miR-23b-5p, hsa-miR-1343-5p, hsa-miR-30c-2-3p, hsa-miR-6830-5p, hsa-miR-6132, hsa-miR-6734-3p, hsa-miR-4325, hsa-miR-3187-3p, hsa-miR-4284, hsa-miR-613, hsa-miR-6811-5p, hsa-miR-5589-5p, hsa-miR-4528, hsa-miR-3134, hsa-miR-20a-5p, hsa-miR-8081, hsa-miR-4656, hsa-miR-300, hsa-miR-331-3p, hsa-miR-6787-3p, hsa-miR-4505,
hsa-miR-4632-5p, hsa-miR-4441, hsa-miR-6746-5p, hsa-miR-4323, hsa-miR-299-5p, hsa-miR-4289, hsa-miR-2110, hsa-miR-132-3p, hsa-miR-1243, hsa-miR-548s, hsa-miR-520h, hsa-miR-126-5p, hsa-miR-219b-3p, hsa-miR-1587, hsa-miR-153-5p, hsa-miR-6785-5p, hsa-miR-4745-5p, hsa-miR-6130, hsa-miR-5008-5p, hsa-miR-4652-5p, hsa-miR-6124, hsa-miR-656-3p, hsa-miR-3918, hsa-miR-3609, hsa-miR-939-5p,
hsa-miR-4313, hsa-miR-7851-3p, hsa-miR-660-3p, hsa-miR-4499, hsa-miR-337-3p, hsa-miR-6864-3p, hsa-miR-3692-3p, hsa-miR-514a-5p, hsa-let-7f-5p, hsa-miR-27b-3p, hsa-miR-6887-3p, hsa-miR-664b-3p, hsa-miR-4524a-3p, hsa-miR-127-5p, hsa-let-7g-5p, hsa-miR-4801, hsa-miR-3191-3p, hsa-miR-661, hsa-miR-5588-3p, hsa-miR-4314, hsa-miR-20b-3p, hsa-miR-3146, hsa-miR-6869-5p, hsa-miR-6867-5p, hsa-miR-5088-5p,
hsa-miR-548a-3p, hsa-miR-5002-5p, hsa-miR-7162-5p, hsa-miR-1289, hsa-miR-4306, hsa-miR-544a, hsa-miR-195-3p, hsa-miR-9-3p, hsa-miR-6862-5p, hsa-miR-4795-3p, hsa-miR-7977, hsa-miR-6715b-5p, hsa-miR-6810-3p, hsa-miR-16-5p, hsa-miR-8067, hsa-miR-520d-5p, hsa-miR-454-3p, hsa-miR-1285-3p, hsa-miR-548y, hsa-miR-3122, hsa-miR-3158-3p, hsa-miR-7157-3p, hsa-miR-548n, hsa-miR-19a-3p, hsa-miR-520c-5p,
hsa-miR-4693-3p, hsa-miR-4644, hsa-miR-4719, hsa-miR-653-3p, hsa-miR-140-5p, hsa-miR-216b-3p, hsa-miR-3689c, hsa-miR-545-5p, hsa-miR-8083, hsa-miR-6126, hsa-miR-5189-5p, hsa-miR-4326, hsa-miR-6505-5p, hsa-miR-345-5p, hsa-miR-4717-5p, hsa-miR-5047, hsa-miR-3926, hsa-miR-383-3p, hsa-miR-758-3p, hsa-miR-939-3p, hsa-miR-371a-5p, hsa-miR-191-5p, hsa-miR-589-5p, hsa-miR-4486, hsa-miR-1276,
hsa-miR-4694-3p, hsa-miR-6839-3p, hsa-miR-4324, hsa-miR-670-3p, hsa-miR-6776-5p, hsa-miR-367-3p, hsa-miR-4732-3p, hsa-miR-4684-5p, hsa-miR-4639-3p, hsa-miR-548x-3p, hsa-miR-6733-5p, hsa-miR-6784-3p, hsa-miR-6754-5p, hsa-miR-3140-3p, hsa-miR-548az-3p, hsa-miR-199a-5p, hsa-miR-498-5p, hsa-miR-5690, hsa-miR-548aw, hsa-miR-3120-5p, hsa-miR-4469, hsa-miR-4465, hsa-miR-6826-3p, hsa-miR-24-3p, hsa-miR-224-5p,
hsa-miR-4310, hsa-miR-4305, hsa-miR-4703-3p, hsa-miR-30b-3p, hsa-miR-7151-3p, hsa-miR-612, hsa-miR-616-5p, hsa-miR-4479, hsa-miR-1292-3p, hsa-miR-4728-5p, hsa-miR-466, hsa-miR-141-5p, hsa-miR-30a-5p, hsa-miR-4433a-3p, hsa-miR-499a-3p, hsa-miR-140-3p, hsa-let-7i-5p, hsa-miR-1238-3p, hsa-miR-6832-3p, hsa-miR-548f-5p, hsa-miR-4434, hsa-miR-3975, hsa-miR-1468-3p, hsa-miR-6076, hsa-miR-4481,
hsa-miR-642a-5p, hsa-miR-4736, hsa-miR-548aj-5p, hsa-miR-6829-5p, hsa-miR-6763-5p, hsa-miR-6875-3p, hsa-miR-548am-5p, hsa-miR-8064, hsa-miR-548b-5p, hsa-miR-6131, hsa-miR-5006-3p, hsa-miR-181b-3p, hsa-miR-6780b-5p, hsa-miR-5692b, hsa-miR-4755-5p, hsa-miR-503-5p, hsa-miR-548ae-3p, hsa-miR-4755-3p, hsa-miR-548bb-3p, hsa-miR-6860, hsa-miR-559, hsa-miR-646, hsa-miR-10b-5p, hsa-miR-3125, hsa-miR-544b,
hsa-miR-4689, hsa-miR-8057, hsa-miR-376c-3p, hsa-miR-4293, hsa-miR-6825-5p, hsa-miR-4791, hsa-miR-516b-3p, hsa-miR-5693, hsa-miR-497-3p, hsa-miR-6849-3p, hsa-miR-4795-5p, hsa-miR-8085, hsa-miR-4268, hsa-miR-7160-5p, hsa-miR-539-5p, hsa-miR-18a-5p, hsa-miR-4704-5p, hsa-miR-7158-5p, hsa-miR-26a-5p, hsa-miR-137-3p, hsa-miR-6870-5p, hsa-miR-5589-3p, hsa-miR-623, hsa-miR-609, hsa-miR-302b-3p,
hsa-let-7d-5p, hsa-miR-486-5p, hsa-miR-378g, hsa-miR-512-3p, hsa-miR-3613-3p, hsa-miR-7111-5p, hsa-miR-5010-3p, hsa-miR-194-5p, hsa-miR-6719-3p, hsa-miR-8068, hsa-miR-155-5p, hsa-miR-200b-3p, hsa-miR-3156-5p, hsa-miR-7153-5p, hsa-miR-6749-3p, hsa-miR-6828-3p, hsa-miR-1257, hsa-miR-6752-3p, hsa-miR-6783-5p, hsa-miR-15a-3p, hsa-miR-4779, hsa-miR-526a-5p, hsa-miR-6878-5p, hsa-miR-4708-5p, hsa-miR-5685,
hsa-miR-34c-5p, hsa-miR-620, hsa-miR-1915-3p, hsa-miR-568, hsa-miR-345-3p, hsa-miR-29b-3p, hsa-miR-129-5p, hsa-miR-548e-3p, hsa-miR-5787, hsa-miR-1251-3p, hsa-miR-17-5p, hsa-miR-6879-5p, hsa-miR-192-5p, hsa-miR-576-5p, hsa-miR-6760-5p, hsa-miR-548as-3p, hsa-miR-200c-3p, hsa-miR-8062, hsa-miR-376b-3p, hsa-miR-548as-5p, hsa-miR-6791-3p, hsa-miR-149-5p, hsa-miR-4253, hsa-miR-4720-5p, hsa-miR-4696,
hsa-miR-548aq-3p, hsa-miR-3188, hsa-miR-621, hsa-miR-106b-5p, hsa-miR-3130-5p, hsa-miR-202-5p, hsa-miR-6774-5p, hsa-miR-3201, hsa-miR-6795-3p, hsa-miR-3117-5p, hsa-miR-4798-5p, hsa-miR-548ac, hsa-miR-1261, hsa-miR-5088-3p, hsa-miR-548c-3p, hsa-miR-4802-3p, hsa-miR-3190-5p, hsa-miR-5582-5p, hsa-miR-3670, hsa-miR-153-3p, hsa-miR-3942-3p, hsa-miR-4731-3p, hsa-miR-4659a-3p, hsa-miR-1247-3p, hsa-miR-6750-3p,
hsa-miR-548ah-5p, hsa-miR-567, hsa-miR-335-3p, hsa-miR-1343-3p, hsa-let-7e-5p, hsa-miR-4516, hsa-miR-6797-5p, hsa-miR-3919, hsa-miR-4659b-3p, hsa-miR-3150a-3p, hsa-miR-487a-3p, hsa-miR-4438, hsa-miR-6880-5p, hsa-miR-150-5p, hsa-miR-3160-3p, hsa-miR-4455, hsa-miR-891b, hsa-miR-548b-3p, hsa-miR-3689b-3p, hsa-miR-4478, hsa-miR-1915-5p, hsa-miR-5702, hsa-miR-320a-3p, hsa-miR-8088, hsa-miR-6829-3p,
hsa-miR-4786-5p, hsa-miR-548x-5p, hsa-miR-520c-3p, hsa-miR-578, hsa-miR-663a, hsa-miR-218-5p, hsa-miR-301b-5p, hsa-miR-5698, hsa-miR-548t-5p, hsa-miR-6767-3p, hsa-miR-520d-3p, hsa-miR-6806-5p, hsa-miR-151a-3p, hsa-miR-7703, hsa-miR-374b-5p, hsa-miR-651-3p, hsa-miR-550b-3p, hsa-miR-187-5p, hsa-miR-5583-5p, hsa-miR-6499-5p, hsa-miR-6508-5p, hsa-miR-5697, hsa-miR-4646-5p, hsa-miR-92a-2-5p, hsa-miR-6866-3p,
hsa-miR-5004-3p, hsa-miR-3175, hsa-miR-3187-5p, hsa-miR-6852-5p, hsa-miR-106a-5p, hsa-miR-564, hsa-miR-301b-3p, hsa-miR-548t-3p, hsa-miR-193b-3p, hsa-miR-526b-3p, hsa-miR-6865-3p, hsa-miR-522-5p, hsa-miR-16-2-3p, hsa-miR-6809-5p, hsa-miR-5591-5p, hsa-miR-548aq-5p, hsa-miR-576-3p, hsa-miR-6799-5p, hsa-miR-500a-5p, hsa-miR-500a-3p, hsa-miR-762, hsa-miR-421, hsa-miR-379-5p, hsa-miR-635, hsa-miR-6811-3p,
hsa-miR-6127, hsa-miR-2682-5p, hsa-miR-5011-5p, hsa-miR-301a-3p, hsa-miR-6759-3p, hsa-miR-6735-5p, hsa-miR-1910-3p, hsa-miR-135b-5p, hsa-miR-450a-1-3p, hsa-miR-4492, hsa-miR-1297, hsa-miR-6089, hsa-miR-6892-3p, hsa-miR-374a-5p, hsa-miR-4722-3p, hsa-miR-6780a-5p, hsa-miR-6504-3p, hsa-miR-4667-3p, hsa-miR-4279, hsa-miR-497-5p, hsa-miR-6740-5p, hsa-miR-4793-3p, hsa-miR-5703, hsa-miR-548e-5p, hsa-miR-3179,
hsa-miR-376a-5p, hsa-miR-876-3p, hsa-miR-5704, hsa-miR-6856-3p, hsa-miR-93-5p, hsa-miR-4756-5p, hsa-miR-548a-5p, hsa-miR-6882-5p, hsa-miR-3912-5p, hsa-miR-4435, hsa-miR-1285-5p, hsa-miR-3120-3p, hsa-miR-4760-5p, hsa-miR-3945, hsa-miR-210-3p, hsa-miR-4316, hsa-miR-186-5p, hsa-miR-5579-5p, hsa-miR-4446-3p, hsa-miR-337-5p, hsa-miR-145-3p, hsa-miR-376a-3p, hsa-miR-3935, hsa-miR-301a-5p, hsa-miR-523-5p,
hsa-miR-4480, hsa-miR-3166, hsa-miR-510-5p, hsa-miR-1301-3p, hsa-miR-193b-5p, hsa-miR-6838-5p, hsa-miR-130b-3p, hsa-miR-7706, hsa-miR-875-3p, hsa-miR-548am-3p, hsa-miR-6510-3p, hsa-miR-8063, hsa-miR-2053, hsa-miR-302d-5p, hsa-miR-3663-5p, hsa-miR-3928-3p, hsa-miR-3119, hsa-miR-3662, hsa-miR-8084, hsa-miR-148a-3p, hsa-miR-6512-3p, hsa-miR-2276-5p, hsa-miR-6499-3p, hsa-miR-188-5p, hsa-miR-6779-5p,
hsa-miR-374b-3p, hsa-miR-1207-5p, hsa-miR-548au-3p, hsa-miR-519c-5p, hsa-miR-1976, hsa-miR-6862-3p, hsa-miR-6758-5p, hsa-miR-9500, hsa-miR-3116, hsa-miR-4682, hsa-miR-185-5p, hsa-miR-134-5p, hsa-miR-223-3p, hsa-miR-6129, hsa-miR-4271, hsa-miR-190a-3p, hsa-miR-379-3p, hsa-miR-23b-3p, hsa-miR-6806-3p, hsa-miR-100-5p, hsa-miR-4729, hsa-miR-4297, hsa-miR-937-5p, hsa-miR-181c-5p, hsa-miR-3928-5p,
hsa-miR-6732-5p, hsa-miR-7154-3p, hsa-miR-579-3p, hsa-miR-1249-5p, hsa-miR-5192, hsa-miR-3681-3p, hsa-miR-302e, hsa-miR-3666, hsa-miR-4657, hsa-miR-877-3p, hsa-miR-6748-3p, hsa-miR-8054, hsa-miR-6859-5p, hsa-miR-222-3p, hsa-miR-20b-5p, hsa-miR-518d-5p, hsa-miR-526b-5p, hsa-miR-217-5p, hsa-miR-655-5p, hsa-miR-206, hsa-miR-507, hsa-miR-93-3p, hsa-miR-6832-5p, hsa-miR-19b-3p, hsa-miR-6511a-5p,
hsa-miR-101-3p, hsa-miR-548i, hsa-miR-7515, hsa-miR-204-3p, hsa-miR-6720-5p, hsa-miR-323a-3p, hsa-miR-4491, hsa-miR-4723-3p, hsa-miR-6742-3p, hsa-miR-373-3p, hsa-miR-2113, hsa-miR-324-5p, hsa-miR-4775, hsa-let-7c-5p, hsa-miR-891a-3p, hsa-miR-3646, hsa-miR-548d-3p, hsa-miR-6747-3p, hsa-miR-6836-5p, hsa-miR-302d-3p, hsa-miR-3916, hsa-miR-3622a-3p, hsa-miR-548j-5p, hsa-miR-660-5p, hsa-miR-335-5p,
hsa-miR-142-3p, hsa-miR-4664-5p, hsa-miR-760, hsa-miR-4539, hsa-miR-299-3p, hsa-miR-92b-3p, hsa-miR-6721-5p, hsa-miR-5193, hsa-miR-205-5p, hsa-miR-3616-5p, hsa-miR-4760-3p, hsa-miR-195-5p, hsa-miR-3667-5p, hsa-miR-142-5p, hsa-miR-1270, hsa-miR-520g-3p, hsa-miR-5581-5p, hsa-miR-7162-3p, hsa-miR-363-3p, hsa-miR-3529-5p, hsa-miR-6827-3p, hsa-miR-4675, hsa-miR-3183, hsa-miR-6893-5p, hsa-miR-4495,
hsa-miR-139-5p, hsa-miR-215-5p, hsa-miR-1244, hsa-miR-373-5p, hsa-miR-670-5p, hsa-miR-18a-3p, hsa-miR-6788-5p, hsa-miR-3915, hsa-miR-2114-5p, hsa-miR-5003-5p, hsa-miR-548ap-3p, hsa-miR-6746-3p, hsa-miR-2116-3p, hsa-miR-382-3p, hsa-miR-340-3p, hsa-miR-1273h-5p, hsa-miR-204-5p, hsa-miR-3170, hsa-miR-1972, hsa-miR-548ak, hsa-miR-6771-5p, hsa-miR-5692a, hsa-miR-6867-3p, hsa-miR-3622b-3p, hsa-miR-1200,
hsa-miR-125b-5p, hsa-miR-532-3p, hsa-miR-6836-3p, hsa-miR-2467-3p, hsa-miR-4482-3p, hsa-miR-4643, hsa-miR-6514-3p, hsa-miR-6726-5p, hsa-miR-4739, hsa-miR-6792-5p, hsa-miR-4705, hsa-miR-7159-3p, hsa-miR-4446-5p, hsa-miR-6884-5p, hsa-miR-3140-5p, hsa-miR-6790-5p, hsa-miR-3158-5p, hsa-miR-6801-3p, hsa-miR-2276-3p, hsa-miR-548ad-5p, hsa-miR-3123, hsa-miR-518f-5p, hsa-miR-6716-5p, hsa-miR-4437, hsa-miR-522-3p,
hsa-miR-3622b-5p, hsa-miR-3920, hsa-miR-200a-3p, hsa-miR-4485-3p, hsa-miR-1252-3p, hsa-miR-4487, hsa-miR-3913-5p, hsa-miR-548ab, hsa-miR-124-3p, hsa-miR-4526, hsa-miR-548k, hsa-miR-4724-5p, hsa-miR-4738-3p, hsa-miR-483-3p, hsa-miR-506-3p, hsa-miR-451b, hsa-miR-6737-3p, hsa-miR-3165, hsa-miR-519b-5p, hsa-miR-550a-5p, hsa-miR-4649-3p, hsa-miR-557, hsa-miR-452-5p, hsa-miR-887-5p, hsa-miR-552-3p,
hsa-miR-496, hsa-miR-92a-3p, hsa-miR-6772-5p, hsa-miR-487b-3p, hsa-miR-29a-3p, hsa-miR-105-5p, hsa-miR-940, hsa-miR-3927-3p, hsa-miR-520e-3p, hsa-miR-6731-5p, hsa-miR-4428, hsa-miR-6770-5p, hsa-miR-4254, hsa-miR-4252, hsa-miR-29a-5p, hsa-miR-6842-5p, hsa-miR-423-3p, hsa-miR-4772-3p, hsa-miR-4797-5p, hsa-miR-297, hsa-miR-548az-5p, hsa-miR-4733-5p, hsa-miR-2467-5p, hsa-miR-655-3p, hsa-miR-4639-5p,
hsa-miR-548c-5p, hsa-miR-3664-5p, hsa-miR-4257, hsa-miR-8061, hsa-miR-548av-5p, hsa-miR-3182, hsa-miR-758-5p, hsa-miR-485-5p, hsa-miR-4251, hsa-miR-144-3p, hsa-miR-629-5p, hsa-miR-6831-5p, hsa-miR-10a-5p, hsa-miR-1262, hsa-miR-33a-5p, hsa-miR-4762-5p, hsa-miR-619-5p, hsa-miR-574-5p, hsa-miR-7152-3p, hsa-miR-499a-5p, hsa-miR-548aj-3p, hsa-miR-582-5p, hsa-miR-1271-3p, hsa-miR-520a-3p, hsa-miR-3929,
hsa-miR-548ae-5p, hsa-miR-342-3p, hsa-miR-146b-5p, hsa-miR-516a-3p, hsa-miR-4731-5p, hsa-miR-1827, hsa-miR-3192-5p, hsa-miR-6873-3p, hsa-miR-4662a-3p, hsa-miR-562, hsa-miR-548w, hsa-miR-1277-5p, hsa-miR-8087, hsa-miR-3163, hsa-miR-653-5p, hsa-miR-5681b, hsa-miR-4777-5p, hsa-miR-2277-5p, hsa-miR-491-5p, hsa-miR-6894-5p, hsa-miR-4690-3p, hsa-miR-5197-3p, hsa-let-7b-5p, hsa-miR-548o-5p, hsa-miR-2861,
hsa-miR-3157-5p, hsa-miR-377-3p, hsa-miR-4768-5p, hsa-miR-5008-3p, hsa-miR-6512-5p, hsa-miR-122-3p, hsa-miR-378a-5p, hsa-miR-3190-3p, hsa-miR-519a-5p, hsa-miR-122b-5p, hsa-miR-1237-3p, hsa-miR-362-3p, hsa-miR-5089-5p, hsa-miR-10b-3p, hsa-miR-4514, hsa-miR-181b-2-3p, hsa-miR-125a-5p, hsa-miR-1228-5p, hsa-miR-4650-3p, hsa-miR-4762-3p, hsa-miR-3924, hsa-miR-3178, hsa-miR-548u, hsa-miR-708-3p, hsa-miR-1283,
hsa-miR-6077, hsa-miR-6780a-3p, hsa-miR-554, hsa-miR-125b-2-3p, hsa-miR-8079, hsa-miR-372-5p, hsa-miR-548au-5p, hsa-miR-573, hsa-miR-211-5p, hsa-miR-4432, hsa-miR-548aa, hsa-miR-342-5p, hsa-miR-6727-3p, hsa-miR-6514-5p, hsa-miR-3685, hsa-miR-424-5p, hsa-miR-583, hsa-miR-1224-5p, hsa-miR-6864-5p, hsa-miR-4498, hsa-miR-3660, hsa-miR-8076, hsa-miR-4713-5p, hsa-miR-30c-1-3p, hsa-miR-548h-3p,
hsa-miR-942-5p, hsa-miR-20a-3p, hsa-miR-7850-5p, hsa-miR-5003-3p, hsa-miR-6868-3p, hsa-miR-4510, hsa-miR-3925-5p, hsa-miR-519a-3p, hsa-miR-6794-3p, hsa-miR-1304-3p, hsa-miR-7151-5p, hsa-miR-4796-3p, hsa-miR-22-3p, hsa-miR-548g-5p, hsa-miR-1301-5p, hsa-miR-4763-3p, hsa-miR-766-5p, hsa-miR-3944-5p, hsa-miR-1227-3p, hsa-miR-21-5p, hsa-miR-8070, hsa-miR-449b-5p, hsa-miR-30e-5p, hsa-miR-4692, hsa-miR-520b-3p,
hsa-miR-490-3p, hsa-miR-18b-3p, hsa-miR-548z, hsa-miR-340-5p, hsa-miR-181d-5p, hsa-miR-3659, hsa-miR-1296-3p, hsa-miR-15a-5p, hsa-miR-4680-3p, hsa-miR-1236-3p, hsa-miR-4255, hsa-miR-181a-5p, hsa-miR-519c-3p, hsa-miR-4531, hsa-miR-4660, hsa-miR-6765-3p, hsa-miR-6810-5p, hsa-miR-455-3p, hsa-miR-135a-3p, hsa-miR-548an, hsa-miR-6858-5p, hsa-miR-6845-3p, hsa-miR-652-3p, hsa-miR-4534, hsa-miR-659-3p,
hsa-miR-548ar-3p, hsa-miR-1295a, hsa-miR-519d-3p, hsa-miR-4512, hsa-miR-143-5p, hsa-miR-6856-5p, hsa-miR-9-5p, hsa-miR-1-3p, hsa-miR-4658, hsa-miR-3658, hsa-miR-18b-5p, hsa-miR-6796-3p, hsa-miR-8485, hsa-miR-4708-3p, hsa-miR-3065-3p, hsa-miR-3714, hsa-miR-548h-5p, hsa-miR-5582-3p, hsa-miR-549a-3p, hsa-miR-4700-3p, hsa-miR-569, hsa-miR-873-5p, hsa-miR-23a-5p, hsa-miR-6891-5p, hsa-miR-128-3p,
hsa-miR-320b, hsa-miR-759, hsa-miR-7106-3p, hsa-miR-135a-5p, hsa-miR-4799-5p, hsa-miR-6771-3p, hsa-miR-885-5p
